CALB1 (Homo sapiens): relations recorded in MSigDB transcription factor motif sets

CALB1 has its expression controlled by FOXO4; HNF4A; LMO2; MYOD1; REST; TCF3; ZIC2.